Organism: Homo sapiens
Source: GTRD 20.06
Method: at least one ChIP-seq meta-cluster of the factor in the promoter, -1000 to +100 bp from the transcription start site

Bound genes (133):
- OGA (O-GlcNAcase)
- STK35 (serine/threonine kinase 35)
- TCTN3 (tectonic family member 3)
- PPIA (peptidylprolyl isomerase A)
- HAUS8 (HAUS augmin like complex subunit 8)
- FBXW5 (F-box and WD repeat domain containing 5)
- PCGF3 (polycomb group ring finger 3)
- CDH3 (cadherin 3)
- PFAS (phosphoribosylformylglycinamidine synthase)
- PPP1R14B (protein phosphatase 1 regulatory inhibitor subunit 14B)
- MINDY1 (MINDY lysine 48 deubiquitinase 1)
- RAC1 (Rac family small GTPase 1)
- NR6A1 (nuclear receptor subfamily 6 group A member 1)
- YY1AP1 (YY1 associated protein 1)
- BRWD1 (bromodomain and WD repeat domain containing 1)
- NLRX1 (NLR family member X1)
- ENSG00000224032
- DCUN1D2 (defective in cullin neddylation 1 domain containing 2)
- CREBBP (CREB binding lysine acetyltransferase)
- LFNG (LFNG O-fucosylpeptide 3-beta-N-acetylglucosaminyltransferase)
- MLLT1 (MLLT1 super elongation complex subunit)
- RHEB (Ras homolog, mTORC1 binding)
- CSRP1 (cysteine and glycine rich protein 1)
- CSRP1-AS1 (CSRP1 antisense RNA 1)
- NEMF (nuclear export mediator factor)
- AHCY (adenosylhomocysteinase)
- MARK2 (microtubule affinity regulating kinase 2)
- BASP1-AS1 (BASP1 antisense RNA 1)
- MCC (MCC regulator of Wnt signaling pathway)
- TDRD7 (tudor domain containing 7)
- MIR34AHG (MIR34A host gene)
- C8G (complement C8 gamma chain)
- RBFOX2 (RNA binding fox-1 homolog 2)
- RN7SL3 (RNA component of signal recognition particle 7SL3)
- TIAM1 (TIAM Rac1 associated GEF 1)
- PDE4C (phosphodiesterase 4C)
- DAP-DT (DAP divergent transcript)
- SNORA13 (small nucleolar RNA, H/ACA box 13)
- ENSG00000105889
- PIK3R2 (phosphoinositide-3-kinase regulatory subunit 2)
- ADPRHL1 (ADP-ribosylhydrolase like 1)
- ICMT-DT (ICMT divergent transcript)
- JAK2 (Janus kinase 2)
- PDE4A (phosphodiesterase 4A)
- ENSG00000278952
- RAC3 (Rac family small GTPase 3)
- NATD1 (N-acetyltransferase domain containing 1)
- GABARAPL1 (GABA type A receptor associated protein like 1)
- TIAM1-AS1 (TIAM1 antisense RNA 1)
- CDYL-AS1 (CDYL antisense RNA 1)
- TJP3 (tight junction protein 3)
- VEPH1 (ventricular zone expressed PH domain containing 1)
- RCOR2 (REST corepressor 2)
- RPS6 (ribosomal protein S6)
- ERCC4 (ERCC excision repair 4, endonuclease catalytic subunit)
- POLR1G (RNA polymerase I subunit G)
- SAE1 (SUMO1 activating enzyme subunit 1)
- C1QTNF6 (C1q and TNF related 6)
- SAMD15 (sterile alpha motif domain containing 15)
- TPM4 (tropomyosin 4)
- BCAR1 (BCAR1 scaffold protein, Cas family member)
- MIDN (midnolin)
- ADRM1 (ADRM1 26S proteasome ubiquitin receptor)
- TBC1D31 (TBC1 domain family member 31)
- H3C9P (H3 clustered histone 9, pseudogene)
- EIF4G3 (eukaryotic translation initiation factor 4 gamma 3)
- WRNIP1 (WRN helicase interacting protein 1)
- MPST (mercaptopyruvate sulfurtransferase)
- MTA2 (metastasis associated 1 family member 2)
- ZNHIT2 (zinc finger HIT-type containing 2)
- AIP (AHR interacting HSP90 co-chaperone)
- ICMT (isoprenylcysteine carboxyl methyltransferase)
- BRAP (BRCA1 associated protein)
- ZC3H4 (zinc finger CCCH-type containing 4)
- AP2A2 (adaptor related protein complex 2 subunit alpha 2)
- PPIC (peptidylprolyl isomerase C)
- CENPN (centromere protein N)
- RIC1 (RIC1 partner of RAB6A GEF complex)
- TST (thiosulfate sulfurtransferase)
- PPIB (peptidylprolyl isomerase B)
- DOT1L (DOT1 like histone lysine methyltransferase)
- RPL6 (ribosomal protein L6)
- NCAM2 (neural cell adhesion molecule 2)
- RNF19A (ring finger protein 19A, RBR E3 ubiquitin protein ligase)
- CHMP6 (charged multivesicular body protein 6)
- TIGD5 (tigger transposable element derived 5)
- PRDX2 (peroxiredoxin 2)
- PPP4C (protein phosphatase 4 catalytic subunit)
- SLC9D1 (solute carrier family 9 member D1)
- CDC25B (cell division cycle 25B)
- CASTOR1 (cytosolic arginine sensor for mTORC1 subunit 1)
- RPF2 (ribosome production factor 2 homolog)
- RNU6-1 (RNA, U6 small nuclear 1)
- FAF2 (Fas associated factor family member 2)
- DAP (death associated protein)
- RPL28 (ribosomal protein L28)
- WDR76 (WD repeat domain 76)
- CALM3 (calmodulin 3)
- TGIF1 (TGFB induced factor homeobox 1)
- DDHD2 (DDHD domain containing 2)
- SMARCD2 (SWI/SNF related BAF chromatin remodeling complex subunit D2)
- RFX1 (regulatory factor X1)
- GET4 (guided entry of tail-anchored proteins factor 4)
- MAF1 (MAF1 negative regulator of RNA polymerase III)
- NLRP1 (NLR family pyrin domain containing 1)
- MYO9B (myosin IXB)
- EEF1D (eukaryotic translation elongation factor 1 delta)
- SHARPIN (SHANK associated RH domain interactor)
- BASP1 (brain abundant membrane attached signal protein 1)
- PBX1 (PBX homeobox 1)
- PPP1R13L (protein phosphatase 1 regulatory subunit 13 like)
- RPS14 (ribosomal protein S14)
- LRRC27 (leucine rich repeat containing 27)
- DAP3 (death associated protein 3)
- GAMT (guanidinoacetate N-methyltransferase)
- TMED8 (transmembrane p24 trafficking protein family member 8)
- PPP1R14B-AS1 (PPP1R14B antisense RNA 1)
- SERINC2 (serine incorporator 2)
- ARGLU1 (arginine and glutamate rich 1)
- PRUNE1 (prune exopolyphosphatase 1)
- ENSG00000268173
- KCNIP2-AS1 (KCNIP2 antisense RNA 1)
- PPP5D1P (PPP5 tetratricopeptide repeat domain containing 1, pseudogene)
- SMU1 (SMU1 DNA replication regulator and spliceosomal factor)
- HIBADH (3-hydroxyisobutyrate dehydrogenase)
- SKI (SKI proto-oncogene)
- GALNT10 (polypeptide N-acetylgalactosaminyltransferase 10)
- GDF15 (growth differentiation factor 15)
- ENSG00000243925
- AC093503.1
- CMC2 (C-X9-C motif containing 2)
- TTLL1 (TTL family tubulin polyglutamylase complex subunit L1)
- CDYL (chromodomain Y like)

Factor: ZMYM2 (zinc finger MYM-type containing 2)
